Compounds and their targets, DGIdb
Organism: Homo sapiens

AMINEPTIN: DRD2 (inhibitor; ChEMBL); DRD1 (inhibitor; ChEMBL); JUN (DTC)
ADOPRAZINE: DRD2 (inhibitor; ChEMBL); HTR1A (agonist; ChEMBL); DRD3 (inhibitor; ChEMBL)
MESORIDAZINE BESYLATE: DRD2 (inhibitor; ChEMBL); HTR2A (inhibitor; ChEMBL)
BENPERIDOL: DRD2 (inhibitor; ChEMBL, GuideToPharmacology); CYP2D6 (DTC); DRD4 (inhibitor; GuideToPharmacology)
TIAPRIDE: DRD2 (inhibitor; ChEMBL, TTD); DRD3 (inhibitor; ChEMBL); SCN10A (TTD)
JNJ-37822681: DRD2 (inhibitor; ChEMBL, TTD, TdgClinicalTrial)
PIPOTHIAZINE: DRD2 (inhibitor; GuideToPharmacology)
(+)-SCH-23390: DRD2 (inhibitor; GuideToPharmacology)
ML321: DRD2 (inhibitor; GuideToPharmacology)
(+)-S-14297: DRD2 (inhibitor; GuideToPharmacology); DRD3 (inhibitor; GuideToPharmacology)
NAFADOTRIDE: DRD2 (inhibitor; GuideToPharmacology); HTR1A (agonist; GuideToPharmacology); DRD3 (inhibitor; GuideToPharmacology)
ORDOPIDINE: DRD2 (modulator; ChEMBL)
SERIDOPIDINE: DRD2 (modulator; ChEMBL)
BENZQUINAMIDE HYDROCHLORIDE: DRD2 (modulator; ChEMBL)
CARIPRAZINE HYDROCHLORIDE: DRD2 (modulator; ChEMBL); DRD3 (modulator; ChEMBL)
PRIDOPIDINE: DRD2 (modulator; ChEMBL, TTD, TdgClinicalTrial)
SB269652: DRD2 (modulator; GuideToPharmacology); DRD3 (modulator; GuideToPharmacology)
PRECLAMOL HYDROCHLORIDE: DRD3 (DTC)
SPD-128907: DRD3 (DTC)
TALIPEXOLE HYDROCHLORIDE: DRD3 (DTC); RAD52 (DTC); EHMT2 (DTC)
[3H]7-OH-DPAT: DRD3 (agonist; GuideToPharmacology); DRD2 (agonist; GuideToPharmacology)
[3H]PD128907: DRD3 (agonist; GuideToPharmacology); DRD2 (agonist; GuideToPharmacology)
QUINELORANE: DRD3 (agonist; GuideToPharmacology); DRD2 (agonist; GuideToPharmacology); EHMT2 (DTC)
PRAMIPEXOLE: DRD3 (agonist; GuideToPharmacology, PharmGKB, TEND, TdgClinicalTrial); DRD4 (TEND, TdgClinicalTrial); DRD2 (agonist; GuideToPharmacology, TEND, TTD, TdgClinicalTrial)
MESDOPETAM: DRD3 (inhibitor; ChEMBL)
ABT-925: DRD3 (inhibitor; ChEMBL)
TRAZPIROBEN: DRD3 (inhibitor; ChEMBL); DRD2 (inhibitor; ChEMBL)
(+)-AJ76: DRD3 (inhibitor; GuideToPharmacology)
PG01037: DRD3 (inhibitor; GuideToPharmacology)
NGB 2904: DRD3 (inhibitor; GuideToPharmacology)
R-VK4-40: DRD3 (inhibitor; GuideToPharmacology); DRD2 (inhibitor; GuideToPharmacology)
[3H]NEMONAPRIDE: DRD3 (inhibitor; GuideToPharmacology); DRD2 (inhibitor; GuideToPharmacology)
(+)-UH232: DRD3 (inhibitor; GuideToPharmacology); DRD2 (inhibitor; GuideToPharmacology)
PEROSPIRONE: DRD3 (inhibitor; GuideToPharmacology); DRD2 (inhibitor; GuideToPharmacology); DRD4 (inhibitor; GuideToPharmacology)
DEXPRAMIPEXOLE: DRD4 (TdgClinicalTrial); DRD3 (TdgClinicalTrial); DRD2 (TdgClinicalTrial)
PRAMIPEXOLE DIHYDROCHLORIDE: DRD4 (agonist; ChEMBL); DRD2 (agonist; ChEMBL); DRD3 (agonist; ChEMBL)
A412997: DRD4 (agonist; GuideToPharmacology)
ABT-670: DRD4 (agonist; GuideToPharmacology)
PF-592379: DRD4 (agonist; GuideToPharmacology); DRD3 (agonist; GuideToPharmacology)
[125I]L750667: DRD4 (inhibitor; GuideToPharmacology)
